pancreatic acinar gland
Danio rerio, ZFIN single-gene phenotypes, by affected structure or process

Portion of exocrine pancreas that is comprised of polarized cells containing apical zymogen granules that store digestive enzymes such as trypsin and chymotrypsin and abundant rough endoplasmic reticulum and mitochondria.

Identifier: ZFA:0005741
Synonyms: exocrine glands pancreas; pancreatic acini
Parent terms: is a anatomical entity; is a portion of tissue; part of pancreatic lobule
Child terms with annotated genes: pancreatic acinar cell (5); pancreatic centroacinar cell (1)
Aspect: zebrafish anatomy

Genes whose perturbation gives this phenotype (1):
- hdac1 (histone deacetylase 1): (absent) AB + MO1-hdac1 ZDB-PUB-110214-16; (absent) hdac1<hi1618Tg/hi1618Tg> ZDB-PUB-110214-16

Further genes annotated to more specific terms (5):
cdipt cftr ltv1 npc2.1 pdx1
